# G protein-coupled neurotransmitter receptor activity involved in regulation of postsynaptic membrane potential (GO:0099579)

Organism: Mus musculus
Source: miEAA, GO Annotations indirect mature

microRNAs (5):
mmu-miR-511-5p, mmu-miR-129-5p, mmu-miR-7b-5p, mmu-miR-133a-3p, mmu-miR-425-5p
